Organism: Homo sapiens
Source: Enrichr
Each entry lists curated targets of a transcription factor.

APEX1 human: RELA, PTH, CYP11B2, CD19, CCL2, NFKB1, SLC5A5
ARID3A human: RBL1, CR2, E2F1, CDK1, CDC6, PML
ARNTL human: PER3, PER2, BHLHE40, PER1, CRY2, CRY1
ASCL1 human: TPH1, CHRNA3, CHRNB4, CHRNA5, IGF2, DKK1, PCSK6
ATF5 human: EGR1, CREB1, CCND3, ID1, CYP2B6, SH2D1A, BCL2, DISC1
CDX1 human: PCNA, TBP, POSTN, IRF2BP2, PPARG, KRT20, DSC2, PTGS2
CEBPE human: SPI1, MMP2, MYC, PRG2, CTSG, LTF, GATA1
CEBPZ human: COL1A2, MLH1, APC, GZMB, COL11A1, SOX9
CUX1 human: FTO, CDKN1B, CR2, RACGAP1, WNT5A, CYBB, ECT2, CFTR
E2F6 human: APAF1, IL13, E2F1, BRCA1, PCLAF, CYC1, BRD7
ERCC2 human: CDKN1A, E2F1, CPD, BCL2, XPA, BAX, LAMTOR5, TP53
FOXD3 human: CYFIP2, ZNF175, CAPN6, RARB, MITF, SPP1, RND3, NDRG1
FOXF2 human: ITGB1, CXCL12, BAMBI, PSG7, PDGFA, WASF2, MT1E, MT1F
FOXO4 human: PSMD11, CREB1, BCL6, TNFSF10, HIF1A, SOD2
FOXP2 human: SRPX, CNTNAP2, SRPX2, NKX2-1, MET, PLAUR
FOXQ1 human: WNT3A, CDH1, BCL11A, TWIST1, RSPO2, VEGFA
GFI1 human: CYP27B1, GUCY1B1, CDKN1A, BAX, NF1, ELANE
HDAC5 human: MEF2A, YY1, WT1, SLC2A1, SLIT2, SLC2A4, IGF2, FGF2
HDGF human: CDH1, FAS, VIM, SMYD1, VEGFA, VEGFB
HES1 human: CD4, DBF4, MAP2, E2F1, PTEN, HTR1A, PTGDS, ASCL1
HEY1 human: OCLN, ACTA2, BMP2, PROX1, KDR, GATA6, GATA4
HIVEP2 human: HLA-C, HLA-A, HLA-B, HLA-G, HLA-E, HLA-F
HOXA1 human: PCNA, LYL1, EPAS1, CCND1, MYC, BCL2, IER3
HSF2 human: MAP2K4, MAPK8, FOS, TNFSF11, TXN, HSPA4, HIF1A
IKBKB human: CXCL8, NOS2, MMP9, VCAM1, TP53, CD44
ILF3 human: BIRC5, HLA-DRA, ACRV1, PLAU, IL2, HLA-DQA1, HLA-DRB1
ING1 human: PCNA, CDKN1A, FAT1, BAX, CASP3, AFP, TP53
IRF2 human: IL4, IFNGR1, DST, CXCR4, ERAP2, IFNB1, TAP1, CIITA
IRF9 human: CDKN1B, CCND2, CDKN1A, SP100, IL27, NCAM1, PML, IFIT3
KLF10 human: CDKN1A, ITGAD, SERPINE1, STMN1, FGFR1, EGFR, PTGS1
KLF8 human: MMP14, CDH2, CDH1, SLC22A3, VIM, FN1, MMP9, EPSTI1
LMX1B human: CD2AP, COL4A1, NPHS2, COL4A4, NLRP2, TCF3
MAF human: MMP13, IL5, IL4, GCLC, CCND2, ITGB7
MAZ human: TSG101, CD4, MMP14, MMP1, CLCNKA, HRAS, HTR1A, MMP9
MBD1 human: ABCB1, MGMT, SETDB1, ALOX5, IRF8, IGF2
MEF2C human: MECP2, CDKL5, CPT1B, JUN, SOST, MAPK7, NR4A1, VEGFA
MEF2D human: ATF3, JUN, ATM, SOST, CD14, HDAC7
MSX1 human: NOTCH3, HEY1, DKK1, CGA, DLK1, ZHX2
MSX2 human: CDH2, BGLAP, IBSP, NKX3-1, BCL2, ABCG2, SOD1
MTF1 human: GCLC, PRNP, MCAT, ACO1, SOD1, PGF, SNCB

Collection: TRRUST Transcription Factors 2019
